# 500 genes up-regulated by MERS-CoV in Calu-3 cells from GSE139516 6h

Organism: Homo sapiens
Source: Enrichr library COVID-19 Related Gene Sets 2021
Set type: gene sets from coronavirus studies: infection signatures, host interactors and screen hits
Resource: https://maayanlab.cloud/covid19/

Genes (465):
ABCC4 ABCE1 ABL2 ACTR10 ADGRA3 ADGRF4 ADGRL2 ADNP2 AFDN AGAP6 AHNAK2 AK4 ALS2 AMD1 AMIGO2 ANKRD13C ANKRD40 ANXA8L1 APC ARFGEF2 ARHGAP21 ARHGAP32 ARHGEF11 ARHGEF37 ARID1B
ARID2 ARL4C ARPP19 ARRDC4 ASB7 ASH1L ASNSD1 ASXL2 ATE1 ATMIN ATRN ATXN1L BAG5 BCL2L2 BICC1 BMAL2 BRD1 BRPF3 BTBD3 BTBD7 CAMSAP2 CAPN7 CCAR1 CCDC14 CCDC82
CCDC93 CCNL1 CCNL2 CD109 CDC42SE2 CDH6 CDK13 CDK6 CDKN2AIP CDR2 CEACAM19 CFAP97 CHD2 CHDH CHML CHSY1 CHURC1 CIPC CLIP1 CMTR2 CNBP CNN3 COA7 COL7A1 COMMD2
CREBBP CREBZF CRK CSGALNACT2 CSRNP2 CUL1 CYP1A1 CYP1B1 DAPK1 DCLRE1A DDI2 DDIAS DDX20 DDX39B DGCR8 DHRS7 DHX32 DHX33 DIDO1 DMPK DMXL2 DNAAF2 DNAJC9 DNTTIP2 DPP8
DSC2 DSG2 DST DSTYK DTX3L DYRK1A DYRK2 E2F3 EEIG2 EFEMP1 EFNA5 EFNB2 EGFR EGR1 EIF2AK4 ELF1 EMB ENAH EP300 EPC1 EPC2 EPHA3 ERAP1 ETV3 ETV6
EZH2 F3 FAM13B FAM168B FAM217B FBXO34 FBXW2 FDCSP FEM1B FEM1C FGF2 FREM2 FRS2 FUT4 FUT9 GADD45A GALNT5 GAPVD1 GCLC GCLM GFOD1 GLIS3 GMNN GOLGA3 GOLM1
GPAT3 GPATCH2L GPATCH4 GRHL2 GRIN2A GSTCD GULP1 HACD2 HDAC9 HDDC2 HGSNAT HHEX HIPK1 HIPK3 HNRNPDL ICE1 IDS IL17RB IL1RAP INPP4B INTS7 IRS1 ITGB8 JUN KAT6A
KBTBD2 KCNJ15 KCTD20 KCTD3 KIAA0232 KIAA1549 KIF20B KLF6 KLF7 KLHL23 KLHL42 KMT5B L1CAM L3HYPDH LANCL2 LATS2 LEMD3 LGR4 LHFPL2 LIMK2 LIMS1 LIN54 LNX2 LPGAT1 LRIG3
LRP6 LRP8 LRRC58 LRRC8B MALT1 MAML1 MAP3K1 MAP3K2 MAP3K21 MAP4K3 MAP4K5 MARVELD2 MBD4 MCMBP MECOM MED1 MED13 MED13L MEF2A MELTF MFAP3 MFHAS1 MID1 MIOS MMP7
MPP3 MRFAP1L1 MSL2 MT1F MT1G MT2A MTERF3 MTF1 MTMR12 MTUS1 MYO5A NAB1 NBPF1 NBPF8 NCBP3 NCK2 NCOA1 NCOA5 NECTIN3 NFATC3 NIPBL NMI NR1D2 NR2C2 NR3C1
NSD1 NT5DC3 NUP50 ONECUT2 OPHN1 OSBPL10 OTULIN PALB2 PAXBP1 PAXIP1 PBDC1 PCNA PCNT PCNX2 PCNX4 PCSK5 PDE10A PDE12 PDE5A PDGFC PDPK1 PDPR PDZD8 PEAK1 PELI1
PHACTR2 PHF20L1 PHLPP2 PIGW PIK3AP1 PIK3C2G PIK3R1 PKD1 PKD2 PKHD1 PLEKHG1 PLK2 PM20D2 PNPT1 POGK PORCN PPFIA1 PPM1A PPP1R15B PPP1R8 PPP4R3A PPTC7 PRKAG2 PROM1 PRSS23
PTGER4 PTPN14 PTPN21 PTPRB PTPRK PTPRR PURB PUS7 RAB27B RAD54L2 RAP2B RASA2 RASAL2 RASEF RBBP6 RBM15 RBM3 RBM47 RBMXL1 RC3H1 RC3H2 REV3L RFC4 RFX7 RIT1
RMI1 RND3 RNF115 RNF139 RNF144A RNF34 ROR1 RRP15 RUNX1 SACM1L SACS SCAF8 SDR42E1 SENP1 SENP2 SERPINB8 SERTAD4 SETD2 SGMS1 SGMS2 SHISA2 SLC16A1 SLC26A2 SLC30A1 SLC39A8
SLC40A1 SLF2 SLTM SMAD3 SMARCE1 SMIM13 SNRK SNX18 SNX25 SNX4 SOCS5 SOCS6 SOWAHC SP3 SPATA13 SPECC1L SRSF11 SRSF5 SRSF6 SSH1 SSX2IP STAG1 STX2 STX3 SUZ12
SVIL SZT2 TAB2 TAB3 TAF5L TARDBP TBC1D4 TCN1 TDG TET2 TET3 TFCP2L1 TGFBI TGFBRAP1 THAP12 THBS1 THRAP3 TIMCC TIPARP TIPIN TLE1 TLK1 TMEM168 TMTC3 TNFRSF11A
TNRC6A TOPBP1 TRAK1 TRAPPC10 TRAPPC8 TRIM24 TRMT10C TRPM7 TSC22D1 TSC22D2 TSEN2 TSHZ1 TTC17 TTPAL TXLNG UBP1 UBR7 UGDH UMPS USP1 USP34 USP36 USP38 USP42 USP6NL
VAV3 VEZF1 VGLL3 WAPL WDR20 WDR43 WDR53 WDR75 WTAP YY1 ZBED4 ZBTB1 ZBTB2 ZBTB24 ZBTB35 ZBTB39 ZBTB40 ZCCHC14 ZFHX3 ZFP91 ZKSCAN8 ZMIZ1 ZMYND11 ZNF12 ZNF148
ZNF24 ZNF275 ZNF365 ZNF367 ZNF398 ZNF473 ZNF507 ZNF532 ZNF623 ZNF639 ZNF664 ZNF7 ZNF783 ZSCAN29 ZYG11B

Study: GSE139516
